# GOBP_ALCOHOL_CATABOLIC_PROCESS

Organism: Homo sapiens
Source: MSigDB 2026.2.Hs, GO biological process

alcohol catabolic process

Members (38):
- ACSS2 (acyl-CoA synthetase short chain family member 2)
- AKR1C3 (aldo-keto reductase family 1 member C3)
- CYP46A1 (cytochrome P450 family 46 subfamily A member 1)
- SULT2A1 (sulfotransferase family 2A member 1)
- NUDT11 (nudix hydrolase 11)
- NUDT4 (nudix hydrolase 4)
- SULT1C4 (sulfotransferase family 1C member 4)
- NUDT3 (nudix hydrolase 3)
- CYP39A1 (cytochrome P450 family 39 subfamily A member 1)
- SULT1A4 (sulfotransferase family 1A member 4)
- SULT1A2 (sulfotransferase family 1A member 2)
- NUDT4B (nudix hydrolase 4B)
- GPD2 (glycerol-3-phosphate dehydrogenase 2)
- SORD (sorbitol dehydrogenase)
- MIOX (myo-inositol oxygenase)
- ALDH3B1 (aldehyde dehydrogenase 3 family member B1)
- SULT1B1 (sulfotransferase family 1B member 1)
- AKR1D1 (aldo-keto reductase family 1 member D1)
- ADH4 (alcohol dehydrogenase 4 (class II), pi polypeptide)
- ACSS1 (acyl-CoA synthetase short chain family member 1)
- ALDH2 (aldehyde dehydrogenase 2 family member)
- SULT1E1 (sulfotransferase family 1E member 1)
- TKFC (triokinase and FMN cyclase)
- SULT1A1 (sulfotransferase family 1A member 1)
- GK5 (glycerol kinase 5)
- NUDT10 (nudix hydrolase 10)
- SNX17 (sorting nexin 17)
- AKR1B10 (aldo-keto reductase family 1 member B10)
- GK (glycerol kinase)
- ALDH3B2 (aldehyde dehydrogenase 3 family member B2)
- ALDH1B1 (aldehyde dehydrogenase 1 family member B1)
- SULT1A3 (sulfotransferase family 1A member 3)
- NTSR1 (neurotensin receptor 1)
- HAO1 (hydroxyacid oxidase 1)
- CYP27A1 (cytochrome P450 family 27 subfamily A member 1)
- CYP7A1 (cytochrome P450 family 7 subfamily A member 1)
- SCARF1 (scavenger receptor class F member 1)
- GK2 (glycerol kinase 2)

Exact source: GO:0046164
